# Hereditary Diffuse Gastric Adenocarcinoma

Organism: Homo sapiens
Source: Harmonizome dataset DisGeNET Gene-Disease Associations
Set type: disease
Association: gene-disease associations curated from genetic association studies
Measurement: genetic association by data aggregation from genome-wide association and other genetic association studies

Genes (7):
- APC (APC regulator of Wnt signaling pathway)
- CDH1 (cadherin 1)
- CTNNA1 (catenin alpha 1)
- FZR1 (fizzy and cell division cycle 20 related 1)
- MRC1 (mannose receptor C-type 1)
- PALB2 (partner and localizer of BRCA2)
- TP53 (tumor protein p53)

Link: https://www.disgenet.org/browser/0/1/0/C4721859
